# Myeloid cell, Liver

Organism: Homo sapiens
Source: CellMarker 2.0
Tissue: Liver
Condition: normal

Marker genes (3):
- CD14 (CD14 molecule): experiment (PMID 34335581, 35361683)
- FCGR3A (Fc gamma receptor IIIa): reported as CD16; experiment (PMID 33101269, 34335581)
- LYZ (lysozyme): experiment (PMID 35361683)

Cell Ontology: CL:0000763
Papers: Human Liver Macrophage Subsets Defined by CD32. Frontiers in immunology 2020 (PMID 33101269) | Creation of a Single Cell RNASeq Meta-Atlas to Define Human Liver Immune Homeostasis. Frontiers in immunology 2021 (PMID 34335581) | Single-cell RNA sequencing reveals intrahepatic and peripheral immune characteristics related to disease phases in HBV-infected patients. Gut 2022 (PMID 35361683)
